Structure: somite 14
Species: Mus musculus
Database: Alliance of Genome Resources curated wild-type expression
Identifier: EMAPA:16441
Parent terms: is a trunk somite; part of trunk paraxial mesenchyme
Child terms with annotated genes: somite 14 dermomyotome (1)
Aspect: anatomical structure

Genes expressed here (5):
- Hoxb8 (homeobox B8): (TS15, RNA in situ) PMID:11311170
- Hoxc8 (homeobox C8): (TS15, RNA in situ) PMID:11311170; (TS14, RNA in situ) PMID:7915631
- Hoxd8 (homeobox D8): (TS15, RNA in situ) PMID:11311170
- Itga4 (integrin alpha 4): (TS14, RNA in situ) PMID:15366018
- Pax1 (paired box 1): (TS15, RNA in situ) PMID:7915533

Further genes annotated to more specific terms (1):
Myf6
